zygotic determination of anterior/posterior axis, embryo (GO:0007354)
Mus musculus, miEAA, GO Annotations indirect mature

microRNAs (4):
- mmu-miR-190a-5p
- mmu-miR-3473d
- mmu-miR-362-5p
- mmu-miR-674-5p
